Organism: Homo sapiens
Source: MSigDB 2026.2.Hs, GO molecular function

Members (6):
DNMT1, DNMT3A, DNMT3B, HEMK2, METTL4, MGMT

Gene set: GOMF_DNA_METHYLTRANSFERASE_ACTIVITY
DNA-methyltransferase activity
Exact source: GO:0009008
